# PMC8789201-JEM 20211295 DataS1.xlsx-ZAP70 CD8-names Primary ZAP70

Organism: Homo sapiens
Source: Enrichr library Rummagene kinases
Set type: gene sets mined from supplementary tables of open-access papers
Resource: https://rummagene.com/

Genes (14):
ARPC2, ZAP70, ARPC5, CD3G, PRRC2A, FLNA, CD3D, GAPDH, MYO1E, HSPB1, CD5, LCK, CD247, CD3E

Study: PMC8789201
